Organism: Homo sapiens
Source: Enrichr library PheWeb 2019
Set type: genes mapped to variants associated with a trait
Resource: http://pheweb.sph.umich.edu/

Genes (15):
BACH2, BMP4, DBT, EDDM3A, ENSG00000258790, FBXO34, LURAP1L, MSRA, PDE1A, PDZRN3, PLS3, PRORP, PSMA6, RNASE6, VWA5A

Gene set: Duodenal ulcer
